X-linked intellectual developmental disorder 109
Homo sapiens, Rat Genome Database disease ontology annotations

A syndromic X-linked intellectual disability characterized by mildly to moderately impaired intellectual development associated with learning difficulties, communication deficits, attention problems, hyperactivity, and autistic behavior and that has material basis in disruption of the FMR2 gene (AFF2), either by expansion of a CCG repeat in the 5-prime untranslated region or by deletion.

Identifier: DOID:0080984
Synonyms: AFF2-related condition; fragile site on chromosome Xq28; fragile XE syndrome; FRAXE; FRAXE mental retardation syndrome; FRAXE syndrome
Parent terms: is a syndromic X-linked intellectual disability; is a X-linked recessive disease; is a fragile X syndrome
Evidence codes: IAGP association of genotype and phenotype

Genes annotated directly (1):
- AFF2 (ALF transcription elongation factor 2): IAGP from ClinVar; IAGP from OMIM; IAGP from ClinVar PMID:18414213; 1 more
